MP_ABNORMAL_EPIDERMIS_STRATUM_GRANULOSUM_MORPHOLOGY
Mus musculus, MSigDB 2026.2.Mm, Mammalian Phenotype Ontology

any structural anomaly of the layer of flattened cells containing basophilic granules of keratohyalin and lying just above the stratum spinosum (spiny layer) of the epidermis

Exact source: MP:0001239

Members (70):
- Abca12 (ATP-binding cassette, sub-family A member 12)
- Acer1 (alkaline ceramidase 1)
- Ahr (aryl-hydrocarbon receptor)
- Aldh3a2 (aldehyde dehydrogenase family 3, subfamily A2)
- Alox12b (arachidonate 12-lipoxygenase, 12R type)
- B4galt1 (UDP-Gal:betaGlcNAc beta 1,4- galactosyltransferase, polypeptide 1)
- Bcl11b (B cell leukemia/lymphoma 11B)
- Cd44 (CD44 antigen)
- Cdsn (corneodesmosin)
- Cers3 (ceramide synthase 3)
- Chuk (conserved helix-loop-helix ubiquitous kinase)
- Crh (corticotropin releasing hormone)
- Ctsl (cathepsin L)
- Cyp26b1 (cytochrome P450, family 26, subfamily b, polypeptide 1)
- Cyp4f39 (cytochrome P450, family 4, subfamily f, polypeptide 39)
- Cyp7a1 (cytochrome P450, family 7, subfamily a, polypeptide 1)
- Dgat2 (diacylglycerol O-acyltransferase 2)
- Dkc1 (dyskeratosis congenita 1, dyskerin)
- Dmkn (dermokine)
- Dsg3 (desmoglein 3)
- Egfr (epidermal growth factor receptor)
- Elovl1 (ELOVL fatty acid elongase 1)
- Elovl3 (ELOVL fatty acid elongase 3)
- Ercc2 (excision repair cross-complementing rodent repair deficiency, complementation group 2)
- Fbxo11 (F-box protein 11)
- Fgfr2 (fibroblast growth factor receptor 2)
- Flg (filaggrin)
- Foxn1 (forkhead box N1)
- Gab1 (growth factor receptor bound protein 2-associated protein 1)
- Gba1 (glucosylceramidase beta 1)
- Gja1 (gap junction protein, alpha 1)
- Grhl3 (grainyhead like transcription factor 3)
- Gsdma3 (gasdermin A3)
- Hr (Hr, lysine demethylase and nuclear receptor corepressor)
- Irf6 (interferon regulatory factor 6)
- Jup (junction plakoglobin)
- Klf4 (Kruppel-like transcription factor 4 (gut))
- Kprp (keratinocyte expressed, proline-rich)
- Krt10 (keratin 10)
- Krt2 (keratin 2)
- Krt9 (keratin 9)
- Lbr (lamin B receptor)
- Lmna (lamin A)
- Mapk8 (mitogen-activated protein kinase 8)
- Mapk9 (mitogen-activated protein kinase 9)
- Mpzl3 (myelin protein zero-like 3)
- Nfkbia (nuclear factor of kappa light polypeptide gene enhancer in B cells inhibitor, alpha)
- Nin (ninein)
- Nipal4 (NIPA-like domain containing 4)
- Pkp1 (plakophilin 1)
- Pnpla1 (patatin-like phospholipase domain containing 1)
- Ppara (peroxisome proliferator activated receptor alpha)
- Rarg (retinoic acid receptor, gamma)
- Sav1 (salvador family WW domain containing 1)
- Scd2 (stearoyl-Coenzyme A desaturase 2)
- Sfn (stratifin)
- Sgpp1 (sphingosine-1-phosphate phosphatase 1)
- Sharpin (SHANK-associated RH domain interacting protein)
- Slc27a4 (solute carrier family 27 (fatty acid transporter), member 4)
- Slc30a4 (solute carrier family 30 (zinc transporter), member 4)
- Slurp1 (secreted Ly6/Plaur domain containing 1)
- Slurp2 (secreted Ly6/Plaur domain containing 2)
- Snap29 (synaptosomal-associated protein 29)
- Spink5 (serine peptidase inhibitor, Kazal type 5)
- St14 (suppression of tumorigenicity 14 (colon carcinoma))
- Trp63 (transformation related protein 63)
- Ttc7 (tetratricopeptide repeat domain 7)
- Ube2w (ubiquitin-conjugating enzyme E2W (putative))
- Vdr (vitamin D (1,25-dihydroxyvitamin D3) receptor)
- Zfp750 (zinc finger protein 750)
